Organism: Mus musculus
Source: CellMarker 2.0
Tissue: Epiblast
Condition: normal

Marker genes (5):
- Dnmt3b (DNA methyltransferase 3B): experiment (PMID 30257965)
- Fgf5 (fibroblast growth factor 5): experiment (PMID 30257965, 31915384)
- Lin28b (lin-28 homolog B): experiment (PMID 30257965)
- Nanog (Nanog homeobox): experiment (PMID 35264162)
- Otx2 (orthodenticle homeobox 2): experiment (PMID 35264162)

Cell type: Epiblast cell, Epiblast
Cell Ontology: CL:0000352
Papers: Metabolic regulation of pluripotency and germ cell fate through α-ketoglutarate. The EMBO journal 2019 (PMID 30257965) | In vitro characterization of the human segmentation clock. Nature 2020 (PMID 31915384) | BET proteins are essential for the specification and maintenance of the epiblast lineage in mouse preimplantation embryos. BMC biology 2022 (PMID 35264162)
